# zinc ion import into mitochondrion

Organism: Homo sapiens
Source: Gene Ontology annotations
Aspect: biological process
Evidence codes: IEA electronic annotation; ISS sequence or structural similarity

The directed import of zinc(2+) from the cytosol, across an organelle membrane, into a mitochondrion.

Genes annotated directly (1):
- SLC30A2 (solute carrier family 30 member 2): involved in, ISS; IEA

Identifier: GO:0140917
Parent terms: is a zinc ion import into organelle
